GO term: response to histamine
Species: Mus musculus
Database: Gene Ontology annotations
Description: Any process that results in a change in state or activity of a cell or an organism (in terms of movement, secretion, enzyme production, gene expression, etc.) as a result of a histamine stimulus. Histamine, the biogenic amine 2-(1H-imidazol-4-yl)ethanamine, is involved in local immune responses as well as regulating physiological function in the gut and acting as a neurotransmitter.
Identifier: GO:0034776
Synonyms: response to histamine stimulus
Parent terms: is a response to nitrogen compound
Child terms with annotated genes: cellular response to histamine (7); histamine secretion mediated by immunoglobulin (1)
Aspect: biological process
Evidence codes: IEA electronic annotation; ISO sequence orthology; ISS sequence or structural similarity

Genes annotated directly (4):
- Drd4 (dopamine receptor D4): involved in, IEA; ISO
- Drd3 (dopamine receptor D3): involved in, ISO
- Drd2 (dopamine receptor D2): involved in, IEA; ISO
- Cracr2a (calcium release activated channel regulator 2A): involved in, ISO; ISS

Further genes annotated to more specific terms (8):
- Diaph1 (diaphanous related formin 1)
- Gabra1 (gamma-aminobutyric acid type A receptor subunit alpha 1)
- Gabrb1 (gamma-aminobutyric acid type A receptor subunit beta 1)
- Gabrb2 (gamma-aminobutyric acid type A receptor subunit beta 2)
- Gabrb3 (GABRB3, gamma-aminobutyric acid type A receptor subunit beta 3)
- Gabrg2 (gamma-aminobutyric acid type A receptor, subunit gamma 2)
- Hrh1 (histamine receptor H1)
- Rab44 (RAB44, member RAS oncogene family)
